pyelonephritis
Rattus norvegicus, Rat Genome Database disease ontology annotations

Inflammation of the KIDNEY involving the renal parenchyma (the NEPHRONS); KIDNEY PELVIS; and KIDNEY CALICES. It is characterized by ABDOMINAL PAIN; FEVER; NAUSEA; VOMITING; and occasionally DIARRHEA.

Identifier: DOID:11400
Synonyms: Necrotizing Pyelonephritis; Pyelonephritis, Acute Necrotizing
Parent terms: is a interstitial nephritis; is a pyelitis
Child terms with annotated genes: acute pyelonephritis (2)
Evidence codes: IEP expression pattern; ISO sequence orthology

Genes annotated directly (21):
- Ace (angiotensin I converting enzyme): ISO PMID:10504496
- Alx4 (ALX homeobox 4): ISO from ClinVar PMID:19692347
- Ambp (alpha-1-microglobulin/bikunin precursor): ISO PMID:19205372
- B2m (beta-2 microglobulin): IEP PMID:21797109
- Bmp7 (bone morphogenetic protein 7): IEP PMID:16034630
- Calca (calcitonin-related polypeptide alpha): ISO PMID:15286264
- Cfb (complement factor B): ISO PMID:20218820
- Crp (C-reactive protein): IEP PMID:21797109
- Cxcr1 (C-X-C motif chemokine receptor 1): ISO PMID:17786197; ISO PMID:22325052
- Cxcr2 (C-X-C motif chemokine receptor 2): ISO PMID:21814172
- Cyb5a (cytochrome b5 type A): IEP PMID:9848217
- Eps8 (EGFR pathway substrate 8, signaling adaptor): ISO from ClinVar
- Hnf1b (HNF1 homeobox B): ISO from ClinVar PMID:25741868
- Il1rn (interleukin 1 receptor antagonist): ISO PMID:8640042
- Il3 (interleukin 3): IEP PMID:18214547
- Pgf (placental growth factor): ISO PMID:20213923
- Pim1 (Pim-1 proto-oncogene, serine/threonine kinase): ISO from CTD PMID:23565217
- Retn (resistin): ISO PMID:20178460
- Set (Set nuclear proto-oncogene): ISO from ClinVar PMID:25741868
- Shank3 (SH3 and multiple ankyrin repeat domains 3): ISO from ClinVar
- Tlr1 (toll-like receptor 1): susceptibility, ISO PMID:19543401

Further genes annotated to more specific terms (1):
Rbp4
